Organism: Homo sapiens
Source: HGNC gene groups

Members (3):
- PYCR1
- PYCR2
- PYCR3

Gene group: Pyrroline-5-carboxylate reductase family (PYCR)
PYCR1, PYCR2, and PYCR3 are members of the pyrroline-5-carboxylate reductase family of enzymes. They catalyze the final step of proline synthesis by converting pyrroline-5-carboxylate (P5C) into proline (EC 1.5.1.2). PYCR1 and PYCR2 localize to mitochondria, where their P5C substrate is generated from glutamate by P5C Synthase (P5CS), whereas PYCR3 is found in the cytosol and its P5C substrate is generated from ornithine by ornithine aminotransferase (OAT). PYCR1 and PYCR2 are both associated with human diseases, but with very different clinical manifestations. PYCR1 mutations cause Cutis Laxa (CL, MIM #612940 and 614438). In contrast, PYCR2 mutations cause hypomyelinating leukodystrophy type 10 (HLD10, MIM #616420). There are no diseases yet associated with PYCR3. References: PMID:33734376, PMID:41200384.
Identifier: HGNC group 3600
